RP11-336A10.2
Homo sapiens, miEAA, NPInter mature

microRNAs (5):
hsa-miR-196b-3p hsa-miR-362-5p hsa-miR-493-5p hsa-miR-500b-5p hsa-miR-668-3p
